# histone H1-4S187 kinase activity

Organism: Homo sapiens
Source: Gene Ontology annotations
Aspect: molecular function
Evidence codes: IDA direct assay

Catalysis of the reaction: histone H1-4-serine (position 27) + ATP = histone H1-4-phosphoserine (position 27) + ADP.

Genes annotated directly (1):
- CDK9 (cyclin dependent kinase 9): enables, IDA (has input H1-4; part of positive regulation of transcription by RNA polymerase II) PMID:28539972

Identifier: GO:0140191
Parent terms: is a protein serine/threonine kinase activity; is a histone H1 kinase activity
